histone H3K27 trimethyltransferase activity
Danio rerio, Gene Ontology annotations

Catalysis of the reaction: L-lysyl27-[histone H3] + 3 S-adenosyl-L-methionine = 3 H+ + N6,N6,N6-trimethyl-L-lysyl27-[histone H3] + 3 S-adenosyl-L-homocysteine. This reaction is the successive addition of three methyl groups to the unmethylated lysine residue at position 27 of histone H3, producing histone H3K27me3.

Identifier: GO:0140951
Synonyms: histone H3-K27 trimethylase activity; histone H3K27 mono/di/trimethylase activity; histone H3K27 trimethylase activity; histone lysine N-trimethyltransferase activity (H3-K27 specific)
Parent terms: is a histone H3K27 methyltransferase activity
Aspect: molecular function
Evidence codes: IEA electronic annotation; ISS sequence or structural similarity

Genes annotated directly (2):
- ezh1 (enhancer of zeste 1 polycomb repressive complex 2 subunit): enables, IEA
- ezh2 (enhancer of zeste 2 polycomb repressive complex 2 subunit): enables, IEA; ISS
